# 1-phosphatidylinositol-3-phosphate 5-kinase activity

Organism: Gallus gallus
Source: Gene Ontology annotations
Aspect: molecular function
Evidence codes: IBA biological aspect of ancestor; IEA electronic annotation

Catalysis of the reaction: a 1-phosphatidyl-1D-myo-inositol 3-phosphate + ATP = a 1-phosphatidyl-1D-myo-inositol 3,5-bisphosphate + ADP + H+.

Genes annotated directly (1):
- PIKFYVE (phosphoinositide kinase, FYVE-type zinc finger containing): enables, IEA; IBA

Identifier: GO:0000285
Synonyms: phosphatidylinositol-3-phosphate 5-kinase activity
Parent terms: is a phosphatidylinositol kinase activity
